Organism: Mus musculus
Source: Mouse Genome Informatics, Mammalian Phenotype annotations of single-gene genotypes

Genes whose perturbation gives this phenotype (1):
- Abca1 (ATP-binding cassette, sub-family A member 1): Abca1<tm1Jdm>/Abca1<tm1Jdm> PMID:14699507

Phenotype: decreased circulating phytosterol level
decrease in the amount of phytosterols in the blood; commonly ingested phytosterols include beta-sitosterol, campesterol, and stigmasterol
Identifier: MP:0031205
Synonyms: decreased circulating phytosterol concentration; decreased circulating plant sterol concentration; decreased circulating plant sterol level; reduced circulating phytosterol level; reduced circulating plant sterol level
Parent terms: is a abnormal circulating phytosterol level
